# PMC9301135-DataSheet1.xlsx-down Matrisome Genes TF pert-Unnamed 9

Organism: Homo sapiens
Source: Enrichr library Rummagene signatures
Set type: gene sets mined from supplementary tables of open-access papers
Resource: https://rummagene.com/

Labelled down (22):
ADAM10, ADAM28, CCL24, CLCF1, CLEC9A, COLEC12, CSF1, CTSC, CTSF, EGF, EMILIN2, FGF16, FREM2, IGFALS, LAMA5, MEP1A, MMP11, MMP12, MMP15, MSTN, SERPINB8, TECTA

Study: PMC9301135
